negative regulation of p38MAPK cascade
Candida dubliniensis CD36, Gene Ontology annotations

Any process that stops, prevents or reduces the frequency, rate or extent of p38MAPK cascade.

Identifier: GO:1903753
Synonyms: down regulation of p38 cascade; down regulation of p38 MAPK cascade; down regulation of p38MAPK cascade; down-regulation of p38 cascade; down-regulation of p38 MAPK cascade; down-regulation of p38MAPK cascade
Parent terms: is a negative regulation of MAPK cascade; is a regulation of p38MAPK cascade
Regulates: negatively regulates p38MAPK cascade
Aspect: biological process
Evidence codes: IEA electronic annotation

Genes annotated directly: acts upstream of or within, IEA (5):
ASC1 CD36_63610 PTC1 PTP2 PTP3
